Organism: Candida tropicalis MYA-3404
Source: Gene Ontology annotations
Aspect: biological process
Evidence codes: IEA electronic annotation

Genes annotated directly (2):
- CTRG_00283 (dynamin-related GTPase): acts upstream of or within, IEA
- HMI1 (ATP-dependent 3'-5' DNA helicase): acts upstream of or within, IEA

Further genes annotated to more specific terms (2):
- GCF1 (Gcf1p)
- MGM101 (Mgm101p)

GO term: mitochondrial DNA metabolic process
The chemical reactions and pathways involving mitochondrial DNA.
Identifier: GO:0032042
Synonyms: mitochondrial DNA metabolism; mtDNA metabolic process; mtDNA metabolism
Parent terms: is a DNA metabolic process
Child terms with annotated genes: mitochondrial DNA replication (1); DNA synthesis involved in mitochondrial DNA replication (1); mitochondrion DNA recombination (1)
